CBLB (Homo sapiens): relations recorded in curated interaction databases

CBLB interacts with ABI1 (IntAct) [PMID 20598684]; ABL1 (BioGRID) [PMID 19380743]; APPL1 (IntAct/BioGRID) [PMID 25814554]; ARHGEF7 (IntAct/BioGRID/HPRD) [PMID 12935897, 16228008]; ASAP1 (IntAct/BioGRID) [PMID 17255943]; ASAP2 (IntAct) [PMID 17255943]; BCAR1 (BioGRID) [PMID 33001583]; BLNK (HPRD) [PMID 12093870]; BTK (BioGRID) [PMID 12093870]; CARD11 (IntAct/DIP/BioGRID) [PMID 19815501]; CBL (DIP/BioGRID) [PMID 19380743, 20308550, 27048651]; CD2AP (IntAct/BioGRID) [PMID 17020880, 23663663]; CD81 (BioGRID) [PMID 30024968]; CFLAR (IntAct/BioGRID) [PMID 22884570]; CRK (IntAct/BioGRID) [PMID 19380743, 25814554, 33961781]; CRKL (IntAct/BioGRID/HPRD) [PMID 8683103, 10022120, 12697763, 25814554]; CRY1 (IntAct/BioGRID/HPRD) [PMID 16189514]; CYLD (BioGRID) [PMID 28572092]; DAPK1 (IntAct/BioGRID) [PMID 29513927]; DDR2 (IntAct/BioGRID) [PMID 24631539, 26826182]; DNAJB6 (IntAct) [PMID 32814053]; DR1 (IntAct) [PMID 32814053]; DUXAP9 (BioGRID) [PMID 30515972]; EGFR (IntAct/DIP/BioGRID/HPRD) [PMID 10086340, 10635327, 11375397, 12218189, 12577067, 15657067 and 12 more]; FGFR4 (IntAct/BioGRID) [PMID 35384245].
CBLB interacts with FLT3 (HPRD) [PMID 9614102]; FUS (IntAct) [PMID 32814053]; FYB1 (HPRD) [PMID 16503409]; FYN (IntAct/BioGRID/HPRD) [PMID 16503409, 25814554, 32296183]; GLRX3 (IntAct/BioGRID) [PMID 25416956]; GORASP2 (IntAct/BioGRID/HPRD) [PMID 16189514, 25416956, 31515488, 32296183]; GRAP2 (IntAct/BioGRID) [PMID 25814554]; GRB2 (IntAct/BioGRID/HPRD) [PMID 9614102, 10022120, 10086340, 12577067, 20936779, 21706016 and 10 more]; GTF2B (IntAct) [PMID 32814053]; GTF3C3 (IntAct) [PMID 32814053]; HMGB2 (IntAct/BioGRID) [PMID 30021884]; HNRNPK (BioGRID) [PMID 9399639]; IPO8 (IntAct/BioGRID) [PMID 26496610]; IRS1 (BioGRID) [PMID 16734387, 29729186]; ITSN1 (BioGRID) [PMID 18539136]; ITSN2 (BioGRID) [PMID 33961781]; KIT (BioGRID/HPRD) [PMID 12177062, 15315962]; LCK (BioGRID) [PMID 21453975]; LRRK1 (IntAct/BioGRID) [PMID 24947832, 29513927]; LRRK2 (IntAct/BioGRID) [PMID 29513927, 32814053]; MEN1 (BioGRID) [PMID 35850772]; MFHAS1 (IntAct/BioGRID) [PMID 29513927]; MS4A2 (BioGRID) [PMID 16002993]; MYD88 (BioGRID) [PMID 20639876]; NCK1 (IntAct/HPRD) [PMID 16503409, 25218436].
CBLB interacts with NCK2 (IntAct/BioGRID/HPRD) [PMID 16189514, 21516116, 25416956, 26186194, 26871637, 28514442 and 1 more]; NEDD4 (BioGRID/HPRD) [PMID 12907674]; NEDD8 (IntAct/BioGRID) [PMID 30659753]; NF2 (IntAct) [PMID 32814053]; NLRP3 (BioGRID) [PMID 31999304]; NR2C2 (IntAct/DIP) [PMID 19815501]; NTRK1 (BioGRID) [PMID 25921289]; OBSL1 (BioGRID) [PMID 31343991]; OSTF1 (BioGRID) [PMID 32296183]; PDGFRB (BioGRID/HPRD) [PMID 12177062, 27048651]; PDPK1 (IntAct) [PMID 26593251]; PIK3R1 (BioGRID/HPRD) [PMID 9614102, 10022120, 10086340, 11526404, 19190244]; PIK3R2 (BioGRID) [PMID 19190244]; PLCG2 (BioGRID/HPRD) [PMID 12093870]; PRKN (BioGRID) [PMID 35256949]; PRMT2 (IntAct/BioGRID) [PMID 26871637]; PTK2 (BioGRID) [PMID 27446403, 32158232]; PTK2B (BioGRID) [PMID 25099615]; PTK6 (IntAct/BioGRID) [PMID 32296183]; PTPN11 (BioGRID) [PMID 17330819]; RET (HPRD) [PMID 16525057]; RNF11 (IntAct/BioGRID/HPRD) [PMID 15231748]; RPS27A (DIP/HPRD) [PMID 12218189, 16007098, 20308550, 22158902]; SH3GL2 (BIND) [PMID 14737190]; SH3KBP1 (BIND/IntAct/DIP/BioGRID/HPRD) [PMID 12177062, 12218189, 12829691, 12874286, 16228008, 17020880 and 5 more].
CBLB interacts with SH3RF1 (BioGRID) [PMID 32296183]; SHC1 (BioGRID/HPRD) [PMID 9614102]; SIRT2 (BioGRID) [PMID 25285640]; SOD1 (IntAct) [PMID 32814053]; SORBS2 (IntAct/BioGRID) [PMID 32296183]; SORBS3 (IntAct/BioGRID/HPRD) [PMID 16189514]; SP7 (BioGRID) [PMID 25744063]; SPRY1 (BioGRID) [PMID 19915061]; SPRY2 (BIND/HPRD) [PMID 11053437]; SPTLC1 (IntAct) [PMID 32814053]; SRC (IntAct) [PMID 17094785]; STAT5A (BioGRID) [PMID 30367831]; SYK (BioGRID/HPRD) [PMID 10022120, 27428901]; TANK (BioGRID) [PMID 17878343]; TARDBP (IntAct) [PMID 32814053]; TGFB1I1 (BioGRID) [PMID 23145173]; TICAM1 (BioGRID) [PMID 20639876]; TJP1 (BioGRID) [PMID 30024968]; TNFRSF10B (BioGRID) [PMID 28972304]; TNFRSF11A (HPRD) [PMID 11406619]; TP53 (BioGRID) [PMID 29940895]; TRAF2 (BioGRID) [PMID 28972304]; TRAF3 (BioGRID) [PMID 17878343]; TRAF6 (BioGRID) [PMID 17878343]; UBA1 (IntAct) [PMID 25260751].
CBLB interacts with UBA52 (DIP/HPRD) [PMID 12218189, 16007098, 20308550, 22158902]; UBASH3A (IntAct/BioGRID) [PMID 31659016, 32296183]; UBASH3B (IntAct/BioGRID) [PMID 25416956, 32296183]; UBB (DIP/HPRD) [PMID 12218189, 16007098, 20308550, 22158902]; UBC (IntAct/DIP/BioGRID/HPRD) [PMID 12218189, 14661060, 16007098, 18596201, 19285159, 19880507 and 4 more]; UBE2D2 (IntAct/DIP/BioGRID) [PMID 22158902, 29326975, 29643511]; UBE2L3 (BioGRID) [PMID 29643511]; UBE2N (IntAct) [PMID 25260751]; UBE2V1 (IntAct) [PMID 25260751]; ULK1 (IntAct) [PMID 26593251]; USP12 (BioGRID) [PMID 26811477]; VAV1 (BioGRID/HPRD) [PMID 9399639, 11857085]; VAV2 (BioGRID) [PMID 9399639]; VAV3 (IntAct/BioGRID) [PMID 32296183]; VPS26C (IntAct/BioGRID) [PMID 32296183]; WAS (BioGRID) [PMID 23684068]; YES1 (IntAct/BioGRID) [PMID 32296183]; ZAP70 (BioGRID/HPRD) [PMID 10074432, 21453975, 33848699].
CBLB is in a complex with EGFR (CORUM) [PMID 12177062, 12218189]; SH3KBP1 (CORUM) [PMID 12177062, 12218189].